Organism: Homo sapiens
Source: Harmonizome dataset DisGeNET Gene-Disease Associations
Set type: disease
Association: gene-disease associations curated from genetic association studies
Measurement: genetic association by data aggregation from genome-wide association and other genetic association studies

Genes (836):
AADAC, ABCB1, ABCB11, ABCB4, ABCB5, ABCB6, ABCC2, ABCD1, ABO, ACE, ACHE, ACTB, ACVRL1, ACYP2, ADAM17, ADAMTS13, ADCY5, ADGRF1, ADH1B, ADH1C, ADIPOQ, ADIPOR2, ADRA2A, ADRA2C, ADRB2,
ADRB3, ADRM1, AFP, AGA, AGPAT2, AGT, AGTR1, AIM2, AKAP13, AKR1A1, AKR1B10, AKR1D1, AKT1, ALB, ALDH2, ALDOB, ALMS1, ALOX5, ALPP, AMACR, ANGPT1, ANGPT2, ANXA2, ANXA5, AOC3,
AOX1, AP1S1, APC, APEX1, APOA1, APOB, APOE, AQP1, AQP2, ARHGAP24, ARHGAP31, ARHGEF1, ARRB2, ARSH, ASPM, ASRGL1, ASS1, ATG16L1, ATM, ATP6AP1, ATP6AP2, ATP7B, ATP8B1, ATRNL1, ATXN3,
AURKB, AVP, AVPR2, AXIN1, AZIN1, AZIN2, BAGE, BCHE, BCL2, BCL2L12, BCL3, BCS1L, BDNF, BECN1, BIRC5, BLVRA, BMP2, BMP7, BMPER, BOC, BPI, BSCL2, BSG, BTBD8, CA9,
CABIN1, CALR, CASP1, CASP3, CASR, CAT, CAV1, CAVIN1, CAVIN2, CAVIN3, CC2D2A, CCL2, CCL27, CCL4, CCL4L1, CCL4L2, CCL5, CCN2, CCN3, CCNA1, CCND2, CCR2, CD14, CD244, CD44,
CD63, CD68, CDH1, CDH11, CDH13, CDK1, CDK2AP2, CDK5, CDKN1A, CDKN2A, CDKN2B, CDKN2C, CEACAM5, CEACAM8, CEBPA, CFB, CHI3L1, CHMP2B, CHPT1, CHRNA1, CIRSR, CISH, CKS1B, CKS2, CLNK,
CLTC, CLU, CNR2, CNTNAP2, COG4, COL18A1, COL1A1, COL1A2, COL3A1, COMMD1, COMP, COPS5, COX8A, CP, CPB1, CPE, CPEB4, CRH, CRIPTO, CRIPTO3, CRP, CSF1, CSF3, CSN3, CST3,
CSTB, CTC1, CTHRC1, CTLA4, CTNNB1, CXCL1, CXCL10, CXCL11, CXCL12, CXCL5, CXCL8, CXCL9, CXCR4, CYBB, CYBRD1, CYP17A1, CYP19A1, CYP1A1, CYP1A2, CYP27B1, CYP2A6, CYP2B6, CYP2C19, CYP2D6, CYP2E1,
CYP3A4, CYP3A7, CYP4F3, CYP7B1, CYTH2, DBP, DCC, DCDC2, DCLK1, DCN, DCTN4, DCTN6, DDAH1, DDI2, DDR1, DDX5, DDX53, DECR1, DENND2D, DENND4A, DEPDC5, DERL2, DGKB, DGKE, DGUOK,
DHDDS, DKC1, DKK3, DLAT, DLL4, DMBT1, DMRT1, DNAJB11, DNMT1, DNMT3A, DNMT3B, DOCK6, DPP4, E2F1, EDN1, EDNRA, EDNRB, EGF, EGFR, EHMT1, EIF2S1, EIF2S2, EIF2S3, ELAVL2, ENAM,
ENG, ENHO, ENO1, EOGT, EP300, EPCAM, EPHB2, ERBB2, ESR1, ETV3, EVL, EXTL3, F2, F3, F5, F8, FABP4, FAH, FAP, FAS, FBL, FBN2, FCGR3A, FCGR3B, FCN1,
FCN2, FDX1, FECH, FGF19, FGF21, FGF7, FGFR2, FHIT, FHL2, FLT1, FMOD, FN1, FOLH1, FOS, FOXP1, FOXP3, FST, FUT1, GABPA, GADL1, GALT, GAPDH, GAST, GBA1, GBE1,
GCA, GCDH, GCG, GCK, GDF15, GDF2, GEM, GFER, GGPS1, GGT1, GGTLC1, GGTLC3, GH1, GHR, GIP, GLB1, GLI1, GLI2, GLO1, GLP1R, GLS, GLUL, GMNN, GNB3, GNMT,
GNRH1, GOLM1, GOLPH3, GP6, GPAA1, GPC1, GPC3, GPNMB, GPR35, GPT, GPT2, GPX1, GPX4, GRB2, GRIN2A, GRIN2B, GSTA1, GSTK1, GSTM1, GSTO1, GSTP1, GSTT1, GTF2H1, HABP2, HAMP,
HAVCR2, HBB, HDAC1, HEPH, HES6, HEXB, HFE, HGF, HGFAC, HHIP, HIC1, HIF1A, HJV, HK3, HLA-A, HLA-C, HLA-DMA, HLA-DPB1, HLA-DQA1, HLA-DRB1, HMBS, HMGCS2, HMOX1, HNF1A, HNF4A,
HP, HPGDS, HPX, HSD17B13, HSD3B7, HSF4, HSP90B1, HSPA12A, HSPA5, HSPB3, HSPG2, HTR2A, HTR7, IDO1, IFI27, IFNA1, IFNA13, IFNA2, IFNG, IFNL3, IFNL4, IGF1, IGF1R, IGF2, IGF2BP2,
IGF2R, IGFBP1, IGFBP3, IL10, IL12A, IL12RB1, IL17A, IL18, IL1B, IL1R1, IL1RN, IL2, IL21R, IL22, IL2RA, IL4, IL6, IMMP2L, INPP5E, INSRR, IQGAP1, IRF1, IRF3, IRF5, IRS1,
ISG20, ITCH, ITGA2B, ITGAM, ITGB1, ITPA, JAG1, JAK2, JCHAIN, JPT1, KCNJ5, KDR, KHDRBS1, KIR2DS4, KIR3DL1, KL, KLF2, KLF6, KLHL1, KLK1, KLK10, KLK4, KLRC4-KLRK1, KLRK1, KNG1,
KRT18, KRT19, KRT8, LAG3, LAMTOR2, LBR, LCN2, LDLR, LEP, LEPR, LGALS3, LGALS3BP, LHX2, LIG4, LIPA, LMLN, LOC102724197, LOXL1, LTA, LUM, LYVE1, MACC1, MACROH2A1, MAP2K7, MAPK1,
MARCHF2, MARCHF8, MARCKS, MAS1, MAT1A, MAT2A, MBL2, MBOAT7, MCAM, MCC, MCM2, MDM2, MEF2A, MEFV, MERTK, MET, MFN2, MGMT, MIF, MINDY4, MLN, MLXIP, MMEL1, MMP1, MMP13,
MMP14, MMP2, MMP3, MMP7, MMP8, MMP9, MMRN1, MPI, MPO, MPV17, MSMB, MSMP, MST1, MSTN, MSX2, MT-CO2, MTFMT, MTHFR, MTOR, MTTP, MUC16, MUC5B, MYC, MYLIP, NAAA,
NAGLU, NANOS1, NANOS3, NANS, NAT10, NBAS, NCOA6, NDST1, NFE2L2, NGF, NGFR, NHP2, NLRP3, NOD2, NOP10, NOS1, NOS3, NOSTRIN, NOTCH1, NOTCH3, NOTCH4, NOX1, NOX4, NPC2, NPHP3,
NPPB, NPR1, NQO1, NR0B2, NR1D2, NR1H4, NR1I2, NR3C2, NR5A2, NRP1, NRP2, NT5E, NUDT15, NUP210, NUP62, OGA, OPN1SW, OPRD1, OR2AG1, OSCP1, OSM, OTC, PAEP, PAG1, PARN,
PCNA, PCSK7, PDGFB, PDGFD, PDGFRA, PDIA3, PDLIM3, PDSS2, PECAM1, PEX1, PGF, PHB1, PHEX, PHKA2, PHKG2, PIAS3, PIGR, PIK3CA, PIK3CB, PIK3CD, PIK3CG, PIWIL2, PLA1A, PLA2G1B, PLA2G2A,
PLA2G4A, PLA2G6, PLAU, PLB1, PLG, PNPLA3, POLG, PON1, POTEF, POU2AF1, PPARG, PPIG, PPP1R13L, PRDM1, PRMT1, PROC, PROM1, PROS1, PROX1, PSMD10, PSMD9, PTGDS, PTGS2, PTH, PTPN22,
PYCARD, RAC1, RAPGEF5, RARB, RASGRF2, RASSF1, RB1, RBM45, RBP1, RBP4, RBPJ, REN, RETN, RMC1, RNF187, RNF7, RNH1, RPGRIP1L, RPP14, RRM2, RRM2B, RTEL1, RUNX3, RXFP2, S100A9,
SAA1, SAA2, SCAF1, SCARB2, SCN7A, SELENOP, SELP, SERPINA1, SERPINB3, SERPINC1, SERPINE1, SERPINF1, SERPING1, SF3B6, SFRP1, SFTPA1, SFTPA2, SFTPC, SH2B1, SH2D4A, SHBG, SIGLEC1, SIRT1, SIRT2, SIRT3,
SKIC2, SKIC3, SLC10A1, SLC11A1, SLC11A2, SLC12A9, SLC17A5, SLC25A1, SLC25A13, SLC26A3, SLC27A2, SLC27A5, SLC2A4, SLC30A10, SLC40A1, SLC4A1, SLC7A7, SLCO6A1, SLPI, SMAD4, SMARCA1, SMARCA2, SMARCA4, SMARCA5, SMIM1,
SMN1, SMN2, SMPD1, SMUG1, SMURF2, SNCA, SOCS1, SOCS3, SOCS7, SOD2, SOST, SOX9, SPHK1, SPIB, SPINK1, SPINT1, SPP1, SPPL3, SPRY1, SPRY2, SPTBN1, SQSTM1, SRC, SRSF3, SST,
ST14, ST6GAL1, ST8SIA4, STAT1, STAT3, STEAP3, STS, SUB1, SULF1, SYCE1L, SYK, TAC1, TAFAZZIN, TALDO1, TBC1D9, TCF4, TEK, TENM3, TERT, TF, TFAM, TFF3, TFPI, TFR2, TGFA,
TGFB1, TGFBI, THBD, THBS1, THBS4, THEM6, THG1L, THPO, TICAM2, TIMP1, TIMP2, TINF2, TLR2, TLR3, TLR4, TLR7, TLR9, TM6SF2, TM7SF2, TMC4, TMED7, TMED7-TICAM2, TMEM67, TMPRSS13, TNC,
TNF, TNFAIP3, TNFRSF11B, TNFRSF1A, TNFSF10, TNFSF13B, TNFSF15, TNPO3, TP53, TP73, TPMT, TPO, TRAF6, TRH, TRIM63, TRIO, TRMT5, TRMU, TRPV1, TRPV2, TSC1, TSC2, TSPAN31, TWSG1, TYMP,
UBE2K, UGT1A7, UMOD, UNC5A, UROD, USB1, USP21, UTS2, UTS2R, VASH1, VAT1, VDR, VEGFA, VEGFC, VIM, VIP, VIPR1, VMA22, VPS37A, VPS51, VTN, VWF, WDR35, WIF1, WRAP53,
WWTR1, XPR1, XRCC1, YWHAZ, ZGLP1, ZKSCAN1, ZNF148, ZNF267, ZNF410, ZNF699, ZNRD2

Gene list: Cirrhosis
Link: https://www.disgenet.org/browser/0/1/0/C1623038
